GO term: plus-end-directed vesicle transport along microtubule
Species: Rattus norvegicus
Database: Gene Ontology annotations
Description: The directed movement of a vesicle towards the plus end of a microtubule, mediated by motor proteins. This process begins with the attachment of a vesicle to a microtubule, and ends when the vesicle reaches its final destination.
Identifier: GO:0072383
Synonyms: microtubule plus-end-directed vesicle localization
Parent terms: is a vesicle transport along microtubule; is a plus-end-directed organelle transport along microtubule
Aspect: biological process
Evidence codes: IBA biological aspect of ancestor; IEA electronic annotation; ISO sequence orthology

Genes annotated directly (3):
- Fyco1 (FYVE and coiled-coil domain autophagy adaptor 1): involved in, IBA; IEA; ISO
- Kif13a (kinesin family member 13A): involved in, ISO
- Kif5b (kinesin family member 5B): acts upstream of or within, ISO
